# response to hypoxia

Organism: Sus scrofa
Source: Gene Ontology annotations
Aspect: biological process
Evidence codes: IBA biological aspect of ancestor; IEA electronic annotation; ISS sequence or structural similarity

Any process that results in a change in state or activity of a cell or an organism (in terms of movement, secretion, enzyme production, gene expression, etc.) as a result of a stimulus indicating lowered oxygen tension. Hypoxia, defined as a decline in O2 levels below normoxic levels of 20.8 - 20.95%, results in metabolic adaptation at both the cellular and organismal level.

Genes annotated directly (6):
- DDIT4 (DNA damage inducible transcript 4): involved in, IBA; IEA
- KLHL17 (kelch like family member 17): involved in, IBA; IEA
- MT3 (metallothionein 3): involved in, ISS
- TGFB2 (transforming growth factor beta 2): involved in, ISS
- TGFB3 (transforming growth factor beta 3): involved in, ISS; IEA
- VEGFA (vascular endothelial growth factor A): involved in, IBA; IEA; ISS

Genes annotated directly: involved in, IEA (32):
EGR1, CXCR4, HMOX2, EGLN1, ITPR2, ASCL2, PLOD2, ALAS2, CHRNA4, TH, ARNT, CIAO3, ANG, PML, CHRNB2, WTIP, LIMD1, LONP1, MYOCD, SRF, EP300, CBFA2T3, ITPR1, ALKBH5, LOXL2,
RYR1, ADA, UCP2, SMAD4, DPP4, CD24, ADAM17

Genes annotated directly: involved in, IBA (6):
NGB PGF VEGFC VEGFD MMP2 VEGFB

Further genes annotated to more specific terms (42):
ADAM8, ANGPT4, AQP1, ATF2, BAD, BBC3, BNIP3, CPEB2, EGLN3, EPAS1, FABP1, FAM162A, FMN2, GATA6, HIF1A, HIF3A, HP1BP3, MDM2, MTOR, MYC, NDRG1, NFE2L2, NKX3-1, NOP53, NOTCH1,
OPRD1, P4HB, PDK3, PGK1, PINK1, PRL, PTGIS, PTGS2, RGCC, SFRP1, SIRT2, SLC8A3, TERT, TGFB1, TIGAR, TWIST1, UBQLN1

Identifier: GO:0001666
Synonyms: response to hypoxic stress; response to lowered oxygen tension
Parent terms: is a response to stress; is a response to decreased oxygen levels
Child terms with annotated genes: detection of hypoxia (1); cellular response to hypoxia (45)
